Organism: Rattus norvegicus
Source: Gene Ontology annotations
Aspect: biological process
Evidence codes: IBA biological aspect of ancestor; IEA electronic annotation; ISO sequence orthology

Genes annotated directly (5):
- Cenpe (centromere protein E): involved in, IEA; ISO
- Katnb1 (katanin regulatory subunit B1): involved in, IEA
- Kif18a (kinesin family member 18A): involved in, IBA
- Kif18b (kinesin family member 18B): involved in, IBA
- Kpnb1 (karyopherin subunit beta 1): involved in, ISO

GO term: mitotic chromosome movement towards spindle pole
The cell cycle process in which the directed movement of chromosomes from the center of the spindle towards the spindle poles occurs. This mediates by the shortening of microtubules attached to the chromosomes, during mitosis.
Identifier: GO:0007079
Synonyms: chromosome migration to spindle pole during mitosis; chromosome movement towards spindle pole during mitosis; mitotic chromosome movement to spindle pole; mitotic sister chromosome movement towards spindle pole; sister chromosome movement towards spindle pole during mitosis
Parent terms: is a chromosome movement towards spindle pole; is a mitotic cell cycle process; part of mitotic sister chromatid segregation
